# G protein-coupled glutamate receptor signaling pathway (GO:0007216)

Organism: Rattus norvegicus
Source: miEAA, GO Annotations indirect mature

microRNAs (2):
rno-miR-30e-5p rno-miR-34a-5p
